Set: abnormal scala media morphology
Species: Mus musculus (genes given as human orthologs)
Database: Harmonizome dataset MPO Gene-Phenotype Associations
Description: any structural anomaly of the division of the spiral canal of the cochlea that contains the organ of Corti (the neuroepithelial receptor organ for hearing) (Mammalian Phenotype Ontology, MP_0003169)
Link: http://www.informatics.jax.org/searches/Phat.cgi?id=MP:0003169
Set type: phenotype
Association: gene-phenotype associations from phenotyping studies of knockout mice
Measurement: association by various assays depending on phenotype

Genes (180):
SUN1, EPS8L2, TMPRSS3, SLC26A5, GRID1, COL11A1, SLC26A4, ALG10, CACNA1D, LRP6, WHRN, PCDH15, SCRIB, FAT4, ESPN, SOD1, NTRK2, IGF1, GPX1, PAX8, FGF3, EPS8, TSPAN12, LRP2, THRA,
CYS1, MIR96, POLG, HES5, TUB, ATP2B2, GATA3, AP3D1, FGFR1, TPO, SYNJ2, TECTB, LMX1A, EMX2, GRXCR1, MCOLN3, NFKB1, GABRB3, SLC1A3, STRC, TMC1, FGFR3, JAG2, HR, SLC12A6,
SLC4A11, RDX, TRIOBP, VANGL1, HOXA1, COL11A2, MAN2B1, CLIC5, MITF, MKKS, ROR2, CELSR1, FBXO2, GABRB2, MYO7A, SRRM4, SHH, SYNE4, TECTA, TMIE, CDH23, PSAP, NGFR, SOX2, CDKN2D,
GFI1, DVL3, THRB, OTOG, MYO15A, OC90, CASP3, BARHL1, CLDN14, SEC24B, OTOF, CLRN1, CHD7, USH2A, BMP4, HOXB2, USH1G, NAGLU, LOXHD1, PTK7, SCARB2, ELMOD1, DUOX2, ATOH1, WDPCP,
ATP6V0A4, GABRA5, LRTOMT, GJB6, CHRNA10, SLITRK6, CLDN9, PTPRQ, FGF20, GBX2, POU3F4, ADGRV1, MYO6, ESR2, NOG, USH1C, MSRB3, PDZD7, MKS1, GSDME, LOC102723475, CDKN1B, NDP, BBS1, UCN,
OTOA, PAX2, CLDN11, ATP8B1, COL9A1, SPRY2, KCNQ4, SOBP, SLC12A7, BDNF, HES1, PTPN11, FZD4, NOTCH1, BSN, NR2F1, KCNJ10, KCNMA1, DCHS1, SLC17A8, CALCB, EDNRB, ACAN, CHRNA9, S1PR2,
APOE, KCNQ1, IGF1R, OTOS, FAS, SLC19A2, VANGL2, TYRP1, ZEB1, PHEX, KIT, POU4F3, BBS4, SLC12A2, SIX1, LAMA2, SLC4A7, MYO3A, NTRK3, TSHR, EYA1, JAG1, MPV17, IDUA, LHFPL5,
ACTG1, COL4A3, HPN, MARVELD2, FSCN2
